Phenotype: neutrophil aggregation
Species: Danio rerio
Database: ZFIN single-gene phenotypes, by affected structure or process
Description: The adhesion of one neutrophil to one or more other neutrophils via adhesion molecules.
Identifier: GO:0070488
Synonyms: neutrocyte aggregation; neutrophil leucocyte aggregation; neutrophil leukocyte aggregation; neutrophilic leucocyte aggregation; neutrophilic leukocyte aggregation
Parent terms: is a leukocyte aggregation
Aspect: biological process

Genes whose perturbation gives this phenotype (1):
- sbds (SBDS ribosome maturation factor): (disrupted) WT + MO4-sbds ZDB-PUB-120809-10
